# GO0005047 signal recognition particle binding

Organism: Homo sapiens
Source: miEAA, miRWalk GO mature

microRNAs (18):
hsa-miR-16-5p hsa-miR-421 hsa-miR-26b-5p hsa-miR-30b-5p hsa-miR-25-3p hsa-miR-196a-5p hsa-miR-320b hsa-miR-1229-3p hsa-miR-92a-3p hsa-miR-877-3p hsa-miR-30c-1-3p hsa-miR-423-3p hsa-miR-221-3p hsa-miR-92b-3p hsa-miR-484 hsa-miR-320a-3p hsa-miR-18a-3p hsa-miR-365a-3p
